Organism: Schizosaccharomyces pombe
Source: PomBase single-locus phenotype annotations

Genes whose perturbation gives this phenotype (7):
- bgs1 (primary septum and spore wall linear 1,3-beta-glucan synthase catalytic subunit Bgs1): bgs1+ (wild_type, Knockdown, microscopy) PMID:39156640
- btn1 (battenin CLN3 family protein): btn1delta (deletion, microscopy) PMID:18346214
- chr4 (SEL1/TPR repeat protein1, 3-beta-glucan synthase regulatory factor Chf3/Chr4): chr4delta (deletion, microscopy) PMID:22905165
- efr3 (protein efr3): efr3delta (deletion, microscopy) PMID:28784611
- emp46 (lectin family glycoprotein receptor): emp43delta (deletion, microscopy) PMID:41203586
- gef1 (RhoGEF for Cdc42 (Gef1)): gef1delta (deletion, microscopy) PMID:26941334
- sbg1 (actinomyosin ring linker protein Sbg1): sbg1delta (deletion, microscopy) PMID:27898700; sbg1+ (wild_type, Knockdown, microscopy) PMID:27898700

Phenotype: decreased protein localization to septum
A cell phenotype observed in the vegetative growth phase of the life cycle in which the localization of a protein to the cell septum is decreased.
Identifier: FYPO:0002719
Synonyms: decreased protein localisation to septum; decreased protein localization to cell septum; decreased protein localization to division septum; decreased protein localization to septum during vegetative growth; reduced protein localization to septum
Parent terms: is a abnormal protein localization to septum
